Organism: Caenorhabditis elegans
Source: WormEnrichr library GO Molecular Function GeneRIF
Set type: genes linked to the term through PubMed papers that mention both

Genes (13):
- crim-1 (Cysteine-rich motor neuron 1 protein;Cysteine-rich motor neuron 1 protein-like)
- csr-1 (Piwi domain-containing protein)
- daf-12 (Nuclear hormone receptor HR3;Nuclear hormone receptor family member daf-12)
- daf-4 (Cell surface receptor daf-4;Serine/threonine-protein kinase receptor;receptor protein serine/threonine kinase)
- daf-9 (3-ketosteroid oxygenase;Cytochrome P450)
- dop-2 (Dopamine receptor 2)
- dop-3 (Dopamine receptor 3)
- fsn-1 (F-box/SPRY domain-containing protein 1)
- lon-2 (LONg)
- mut-16 (MUTator)
- sma-2 (Dwarfin sma-2;MH2 domain-containing protein)
- sma-3 (Dwarfin sma-3)
- sma-4 (Dwarfin sma-4;MH2 domain-containing protein)

Set: transforming growth factor beta receptor binding (GO:0005160)
